Set: occasional
Species: Homo sapiens
Database: Harmonizome dataset GeneRIF Biological Term Annotations
Set type: biological term
Association: gene-biological term associations from literature-supported statements describing functions of genes
Measurement: association by literature curation

Genes (22):
AURKA, C9orf72, CAMP, CD34, CLCN7, DES, GATA1, HNF1A, HPS4, IGF1R, IL36G, JAK2, LGALS13, NKX2-1, PABPN1, POU1F1, PPARGC1A, S100A4, SNCA, TTK, TUBB3, WNK2
